Organism: Homo sapiens
Source: Harmonizome dataset Allen Brain Atlas Prenatal Human Brain Tissue Gene Expression Profiles
Set type: tissue
Association: gene-tissue associations by differential expression of gene across tissues
Measurement: gene expression by microarray

High expression (816):
OR4D5, BACH2, MYO15A, ZFYVE28, LRRC37B, CABP4, CIDEA, CCDC87, SYT6, FLJ42627, TLE4, ITGB3, RPL32P3, CBS, HOXB9, FAM171A1, MED15, CTSF, NLRC3, STAC2, GOLGA6L2, GPR12, CCL25, NXPH3, SPHK1,
NUAK1, EPOP, OR2M1P, GPATCH2L, RAB20, DEFB124, SLC17A3, CEP250, HAS3, MYL4, FBXL17, LRRC4, TRPM3, TTC9B, HTR2B, LPIN2, GRIK3, SH3BP5L, MBD3L3, FAM184A, ATP2C2, PAPPA2, SLC25A22, IQSEC2, ANKRD33B,
SLIT1, GARNL3, NGF, MGLL, EHF, SLITRK5, TMPRSS13, TP53I11, DAP, RPH3AL, DAGLA, TM6SF1, CPLX1, KRTAP5-6, MYH1, CNTFR-AS1, ELFN2, PDE4C, VSTM2B, DPP4, OSBPL10, MTMR1, TMEM178A, SPAM1, SMCO4,
CCL15, MICAL2, MTCL2, ARHGAP44, RNF125, OR7D2, ZZEF1, KRTAP5-3, OSBPL6, CBX4, ABL2, UBE2O, DRICH1, RFLNB, LINC00305, IRF2BP2, FXYD6, AXIN2, DGKD, NLRC5, KCNA6, DENND5B, DSCAML1, ZG16, CARD10,
GBGT1, NFASC, IDO2, FBN3, PRPSAP1, ATP2B2, SORCS1, PAPOLG, MGC12916, FGF18, ADM2, KCNB2, CTNND2, KCNN2, KAZN, WASF1, USP6NL, HIF3A, SLC8A3, TNK1, ATP1A3, HTR1A, REG3A, ULK3, MAP3K8,
TMEM109, SIK1, IGSF21, CDKN2A-AS1, SYT8, CYFIP2, FBXW7, TSPAN10, TMEM121B, DNAL4, RCBTB1, DTX3, SPATC1L, SPSB1, OR8K1, GDPD5, SFXN3, SMG6, LEFTY2, LOC728175, ASTN2, BRPF3, COMMD2, PDZD2, CHPF,
AFF3, REL, PNPLA7, RAD23A, RBPJP6, RP1L1, MRPL37, SLC45A1, GPR37, ZNF534, PCDHB9, INPP5E, LOC100129291, HIRA, RASGRF1, BAIAP2-DT, SPRY4, IFNAR2, CLEC4D, ZMYND8, KCTD12, ZNF250, ADGRB2, HS3ST4, RAPH1,
BMP1, IL2RG, IGF1R, SHARPIN, GRK3, OCA2, HCRTR1, TPRX1, MED29, LOC100288315, KCNG1, GNG7, BICD1, LINC00482, CNDP2, HPS4, ANO4, RNF112, ETV5, CLSTN1, TMC2, GPR4, CHTF8, ZNF674, EPB41L4A,
DAB2IP, H2AJ, CACNA1E, DIP2A, UBXN6, NRCAM, VPS13D, IFT140, DPEP1, MMP13, PCDHB18P, PRECSIT, HRH2, GATA2, NRL, POLH, GALNT10, PTPN23, SRC, TMEM185B, ARHGEF11, DLG4, KCNJ4, SLC35E1, SCAF1,
PPP1R1B, TSBP1, CHST12, KRTAP11-1, SOBP, NMT2, UBE4B, SLC7A5, JCAD, ZNF385D, DNM1, FOXK1, ADCY1, DNMT1, CLEC16A, OR5A2, TMEM150B, CYP26A1, TRIM68, SATB1, MARCHF3, STT3B, NDRG1, GABRG3, YTHDF1,
KCNF1, CLEC4M, NGEF, GAGE12J, KLHL17, NFAT5, DUOXA1, CCN2, FAM47C, ADAMTS14, KRT33B, HMGA1, TMEM184B, ZCCHC14, TEX10, GAGE6, CXCR5, CABLES1, TNIK, POU5F1, MTMR3, CHRM4, PLAU, WNK2, EFNA5,
S100G, RENBP, MATN1-AS1, PNPLA3, MAML2, MCM3AP-AS1, SMURF1, IKBKG, PCNX1, HIVEP1, DOK6, EIF1AD, LENG9, NDP, SKIDA1, PROKR2, FAM24B, KRT34, NFIX, CHST1, WNT7B, NPAS2, GPR150, NOXO1, NUMB,
CT47B1, QDPR, LOC100288893, IL27RA, AVPR1A, ANKRD40CL, LMO7, TRHR, SCARB1, RPRML, TERF2, SPOCK1, DKFZP586I1420, BGN, PCDHGA9, LINC00052, CABP1, FLYWCH1, COX19, ASPHD2, PFKFB4, SCRN1, CEP104, OR11H6, CHPT1,
CACNG5, ABR, USHBP1, CDH11, ELANE, SPSB4, EHMT1, KRT31, PBX1, RIOX1, LINC00334, NLGN1, JPX, STARD7-AS1, ZDHHC22, NOL9, PLXNA2, KRTAP5-9, FAM181B, CD27, OR10J3, CABP7, CMTM8, AGK, NTRK3,
LOC100132240, SLC45A4, SWSAP1, FAM234B, CTBP1-DT, ALDH3A1, LINC02907, LOC388849, TECPR2, KCNMA1, P2RY10, GPR78, HAPLN4, CNOT6L, WHR1, KRT32, GTF2IRD1, KRABD3, AMHR2, XPO6, OSBPL3, LOC729887, PXN, CSK, TTI1,
ARIH2, SYCP3, LRRC37A16P, ZBTB11, DEFB4A, TBC1D17, KLRK1, LRRC37BP1, DHX29, NKX1-2, LDB3, DOK3, DISP2, CARNS1, SPACA1, URGCP, GID4, ZNF385B, CABLES2, NLGN2, EPHB1, C1QC, NAA11, OR10H2, CYP4B1,
SSBP3, ADRA2A, TNRC6C, LOC441455, LALBA, NDST2, CHRNB2, GRM3, RAET1E, URB1, LEF1-AS1, WBP2, KY, OR2D3, RFPL1S, TTLL2, LOC100507530, KRT9, MAGEB4, KBTBD11, TCOF1, TACR1, LAX1, PVRIG, PLAUR,
CDK18, PIWIL3, CCDC69, BIN2, LOC100130071, KRTAP10-7, SUN5, CDK17, RPGRIP1, B3GNT2, CIDEC, ACOT11, CT47A11, ATG13, ZNF467, BRINP1, CARTPT, TBC1D20, GOLGA3, ANK3, SF3B3, FOXJ2, FLJ20712, CRYM, SEZ6,
NCR2, CTAGE9, ABRA, CACNG7, TMEM171, EVX2, KIR2DL4, LOC283861, HSPA12A, OR51B5, FMNL1, DUSP7, GPR63, TFE3, EML4, DPT, ZBTB7C, LINC00852, MAB21L3, CYP26B1, KCNJ1, LY6G5B, P2RY4, LINC00619, TRIB1,
SPMAP1, RYR3, TRMT9B, GPR156, MYCL, OVCH2, MYRFL, MARCHF4, SLCO1B1, ERCC6L2-AS1, DUSP5, AHRR, GALNT13, LOC100128108, ARFGAP2, CTAG1B, FAAP100, ARG1, DSCAM, EFNA1, PCDH12, LZTS1, ADTRP, KCNIP2, PRRC2B,
POLR1A, NR5A1, CACTIN, LIPN, AMER2, SLC17A7, NMNAT3, LAMP1, HRCT1, ADAT2, GABRD, KCNQ4, DLC1, FLJ30901, KPTN, LINC02912, SLC35D4, CTTNBP2, NCLN, RSPH6A, LDAF1, ZC3H18, GRK7, PPP2R1A, NCOA6,
GNL3L, ZNF462, GAK, FRK, STX12, JADE2, ZNF844, SUPT5H, GAL3ST2, PNMT, LCOR, SPOP, MYH13, KRTAP19-5, NR4A2, TMEM120B, PDCD2L, LINC00598, FBXO46, SPHKAP, PPFIA4, ZNF264, ETFBKMT, SH3GL1, NLRP12,
OR5T2, PHACTR1, POU2AF3, PPP1R10, DACT3, AGR2, LINC01000, ABCA2, TMEM39B, RAB17, DND1P1, SLC22A11, TMEM145, IGLL1, CYP3A5, ATP2A2, HTT, GFPT2, LORICRIN, OR5H6, MCAT, CHERP, FMN2, SUN1, MASP2,
PSMB11, NOBOX, TMEM108, CDH3, LOC442572, CDKL5, GNG8, CALR, COLQ, BRD3, MYO5BP2, ISG20L2, SGMS1, ACVRL1, RUFY4, HIC2, IPCEF1, DEFB104A, STARD13, CLRN2, LRRC69, SLC29A4, HCFC1, FAM153B, SLC52A3,
GFOD1, GUCA1B, CIMAP1A, TESPA1, CIDECP1, FBXO6, FHIP2A, PLEKHM2, PEX14, SACK1H, CSNK1D, SRPK2, FYTTD1, RAD52, MLIP, GML, RUBCN, TTC22, TJP3, SOX5, SIGLEC12, UBE2QL1, ADARB2-AS1, WNT3A, BMS1P2,
PYGO2, JPH4, CACNG3, GZMH, LONRF2, OR9Q1, VTN, GARIN2, MYH2, SEL1L3, XKR8, MORN3, AFAP1, FLJ34521, COL12A1, RAET1K, NR2F2-AS1, OR3A1, PXT1, SCD5, GPD1L, MIOX, OR5I1, MORC2, PTX4,
NXNL2, PRKCZ, UBOX5, KAT6B, RGS6, ZNF772, HOXD9, CHD8, RABGAP1, LMAN2L, FLT4, NCKAP1, NR1H4, NFYA, PCSK5, COL25A1, PCSK7, TMEM185A, PRDM8, LDHAL6A, ATXN2L, PRKAR2B, BICD2, CYB5R5, ASPNAT,
CYSLTR2, AKR7A2P1, SMARCA2, THEMIS2, TREH, ZNF827, OR10V1, IQCF3, PXMP4, KRTAP4-8, TOLLIP, ARSI, PHF12, PRO2012, MAU2, MROH7, NBL1, SCAPER, CCL20, ARHGAP39, GNAL, SEC16A, SEMA3E, IFNL1, MGAT1,
PRICKLE1, ADGRB1, LOC90784, KHDRBS3, DOP1B, ZNRF4, OR5K4, NKD2, LOC100132062, ZNF862, SOWAHB, POLR3A, MITF, PEAR1, ITGA3, MARK1, CHRNG, PIK3R5, SIM1, SOCS6, PRSS47P, DGKI, XPR1, F2RL1, TMEM63C,
DEPDC5, GNPTAB, CALCA, ATP6V0E2-AS1, PLCL2, CLCN4, MRGPRF, CARMIL3, APBA3, MINDY4, GCSAM, RAP2A, GABRA3, MFSD2B, ALOX12P2, TRIM40, RAP1GAP2, ZBED3, OR5F1, GRXCR1, ALDH8A1, MYO5B, CIRBP-AS1, FLJ40712, ZNFX1,
FAM120AOS, GPR37L1, KRT80, ZSWIM4, OR6Q1, P2RX3, EFCAB13, ARL17A, PRICKLE2, SH2D3C, CLDN8, TOX, BCORL1, NPR3, CCSAP, ST6GALNAC1, OR1A2, NAAA, CCL17, LIPC, TMEM150A, OR1J4, PTPN20, PIGW, TXNDC16,
ZNF296, LOC100190986, ZNF329, DEFB128, GLYATL3, VAC14, SCN4A, RAD9A, MAP3K3, SFSWAP, CLRN3, RBPJ, COL16A1, PRDM7, BACE2, LOC100132261, CPE, CD276, TSPYL5, HDAC5, LOC100129321, CNTN5, EIF4ENIF1, BSN, GTPBP3,
BRINP2, CES3, LCE1B, CDC42BPA, TRIM77, HCRTR2, NKAPL, RGS9, SLC1A7, KLHL32, POLR1G, TTC16, LOC728100, HOXC4, ZNF425, CLDN23

Low expression (580):
CCT6B, BRMS1L, ARL6, SPA17, LEPROT, DARS1, SUGT1P1, USP24, SPG11, OGFRL1, SETD9, TMEM267, PRMT6, MRPS31, HSPA14, C12orf60, KLHL4, UGDH, MAPK10, IGSF11, DCTD, MRPS18C, LOC124685, PRXL2C, ZBTB8OSP1,
ST8SIA4, RORA, PPIL3, KIF6, FUT8, MBNL1, LOC730101, HSPE1, IKBIP, SUGT1, SLIRP, RHCE, HERC4, SORD, ZRANB2, CA13, HSPE1P7, DNAJA1, AOPEP, RTP1, TMEM126B, CC2D2A, PDIA5, ALDH1B1, KRCC1,
GRAMD1C, EYA1, PSMA4, PIGY, BMPR1B, NSL1, ZFR, DPH3, BBIP1, HMCES, CXCL12, SRPX, TMEM47, DNAJC15, MYL6, CKLF, SARNP, NKAP, ZNF211, NDUFS5, TBC1D23, GEMIN6, ATPSCKMT, NLGN4Y, SPRING1,
MRPL36, ARHGAP22, MRPL22, ADSL, CLYBL, LIN7C, CHURC1, CIAO1, ALG5, DIPK2A, NPHP1, CNGA3, ACVR2A, PSMA3, MRPL13, ANO5, BCL2A1, WBP1, LRRN3, RNF217, CASP3, FLJ16124, PRDX5, KCNMB2, C7,
CLCN2, GK, FGF2, BTN2A2, TNFRSF10B, GCLC, NOTCH4, TMEM254, GPRC5B, TCFL5, CEPT1, YES1, RIGI, PPP1R3D, QSOX2, FOXN3-AS1, SLC60A2, COX7B, DDX1, PDCD10, COX11, ATP5PF, NDUFB3, TARS1, MRPL23,
SLC39A10, LOC653653, PSMB1, MYOM1, PABPC5, PGK1, NDUFAF7, HSD17B11, RGS20, FXR1, HINT3, SNX8, CCL2, WDR48, CXXC4, EMG1, TMEM164, COX7C, CMBL, LAMTOR5, CARD19, TMTC2, SLC6A16, FLRT3, RFX2,
PRDX4, AUH, BORCS8, TMX3, TPGS2, TRAM1, ENTREP1, TMEM107, ATP23, FGF14-AS2, DDX6, ROBO3, ARMC10, FAHD2A, LCTL, OSBPL8, GCFC2, ZNF322P1, RNASEL, ZFAND6, PARP8, COPS9, AP1S2, NUTF2, KPNA4,
RCN2, STIL, VWA5A, ASB1, ATG10, NDUFB2, TCIM, METTL15, RGS16, SAMD13, SGK3, CITED1, MRPL9, LRRC10B, ATP6V1G1, CPAMD8, LANCL2, IFT70B, CEP70, RSAD2, SLC25A21-AS1, CD58, UBE2N, CACUL1, ZNF75D,
DLD, ALG14, GULP1, NSMCE2, KCNA5, ALG1L1P, RMDN3, UNC5C, MDM4, ZNF561, TBC1D9, PSMA6, SH3RF1, COX16, SDC2, FZD5, RBBP8, ERCC8, ABHD1, ORAI3, EVI5, SEZ6L, TIMM8B, TMCO6, COX18,
GINS4, PEBP4, PSMD5, EEA1, LOC729973, KIN, MRPS15, FAM86DP, COQ7, ING3, STEAP3, C18orf54, SUOX, KHDC1, SUPT3H, PPM1A, MRPL47, TRAF5, MELTF, LOC100288911, HIKESHI, UBE2D2, CHKA, HIBADH, SLC24A3,
TMSB15B, SYT17, STK39, SEMA3D, SLC35G2, CFAP300, RSU1, DNAJC4, CRYZ, FST, TPD52L1, TMEM14C, ANG, PALLD, LINC01521, MOB1A, UQCC5, SMARCA5, PRRG1, NUDT18, TTC32, TSPAN31, ATAD1, MYH10, IKZF5,
COL4A6, HLA-DMA, DPH3P1, ATE1, ITGAE, SVIP, PSMC2, TRMT11, MARCHF1, LRATD1, RARRES1, BTBD3, VEGFB, STAG3L4, MSANTD2, UTP15, LSM5, NEK1, POLR2K, TMEM106C, LAMP2, ITGA6, G3BP1, HSBP1, GLRX3,
TYW5, PTH2R, HIF1AN, HMMR, FGFR3, FIS1, CEP83, CADPS2, CYP39A1, TMEM170A, GAS2, CCDC8, LRRIQ1, ZW10, SNX2, RASSF4, ARID5B, APOBEC3B, ZNF781, IAH1, CRBN, RBX1, SMYD2, CABCOCO1, PLP1,
DELE1, ACAD11, REXO2, CDH8, DCTN6, TXNDC17, MASTL, SYT9, SEM1, ZNF484, SLITRK2, SLC67A2, ETFB, TEX30, SRP14, CTNNAL1, ALDH3A2, COMMD10, ANLN, MRPL15, MMUT, SLC12A2, MAPKAPK5-AS1, TSC22D4, C1QTNF3,
FEZ2, PRLR, SPATA18, SLC7A5P2, COX4I1, NUDT22, ZRANB3, CMYA5, FZD8, EEF1E1, FANK1, IRAK3, NETO1, RAP1B, AKIRIN2, RARS2, PARVA, PSMD2, ENKUR, CFAP418, RFESD, ETFA, RIC8B, LRIG3, TTC38,
AZI2, TIGD4, SNCAIP, SLIT2, FMR1, P2RY14, METAP2, RPS19BP1, LOC646719, AFG1L, LMO1, PFKFB3, HMGN5, SEPHS1, CRIM1, TAP1, CCNF, GTF2E1, DDX60L, TRIM22, PHOSPHO2, AHCY, SEC22B, CSNK1A1P1, SUMF1,
DTD1, ONECUT2, ABHD5, INHBB, TAB2, LYPD6, IRAK1BP1, MCEE, RAB5B, NECAP2, SOD1, SAP30, SCOC, ZDHHC13, MEA1, TMTC3, MESD, C1R, P3H4, SNX6, NAA15, MRPS22, ATP5MG, HAT1, VBP1,
EFCAB11, ID4, VMA21, DDX60, DNAJC19, EFNA4, PEX2, LINC00324, DNAAF11, COQ5, LSM3, NOTCH2NLA, TMEM255A, SEPTIN2, RNF181, TAPT1, NOAZFP, SEC11A, GAL3ST4, ZNHIT6, UPP1, LRRN1, RGS22, EPHB3, PALS1,
PSRC1, RNF144B, EEPD1, SNRPG, LAYN, CRLS1, PCDH20, SYNM, TMEM42, NMD3, GINS3, COPS8, ZSCAN12, NLGN4X, TMEM18, DRC8, ZNF20, POC1A, ARHGEF26, SELENOK, RUFY3, FNTA, DNAAF3, ADPGK, FLVCR1,
PHYH, SUCO, PLOD2, CENPE, TSPAN19, GK3, EBF3, SEC22A, NADK2, C6orf52, NTNG1, ZNF576, SLC8A1, SREK1, EFHB, BPGM, ARFIP1, STK35, MIGA1, TRIM41, PARP14, CNN2, REPS2, ANKRD13A, SNX22,
GSTM1, LINC00588, COPS4, DNAJA2, CGRRF1, HHIP-AS1, HINT1, CIB2, CRB1, SPMIP2, DYRK4, RPLP0P2, FAXDC2, PTPMT1, ENTPD7, TEN1, TNKS2, SERF2, AKR7A2, MEST, TTC7A, GCC2, ERCC6L, ARHGAP28, DNAAF19,
SPAG7, ZIK1, FAR1, MRPS14, PTS, TCEAL9, SYTL4, STXBP6, SLCO1B7, YIPF6, AKR7L, MAPK4, SEC24A, PPP2R2A, ROM1, PIDD1, SPPL2A, DRG1, CYSTM1, MKKS, FBXO2, DCUN1D2, APBB2, ALG1, KCTD8,
LOC100134173, GNG12, HPDL, ZBBX, TGM1, KLHDC8A, CYP2J2, FKBP3, SPIN4, CELSR1, LINC00472, ACSS2, TMEM100, GRIN2C, NDUFS4, TRAF3IP3, SCCPDH, STK32A, PPIL4, TMTC1, NR1D2, TBCA, LOC150519, PTER, WHAMMP3,
DNAJC8, C2orf76, MTM1, DNPEP, CFAP47

Gene set: SP in dorsomedial parietal cortex (area 7m)
